Organism: Homo sapiens
Source: Enrichr library PFOCR Pathways 2023
Set type: genes read from a pathway figure of a published paper
Resource: https://pfocr.wikipathways.org/

Genes (9):
BLM BRCA1 BRCA2 EXO1 PARP1 PAXX RAD51 RAD52 XRCC4

Gene set: PMC7708060 F1
Study: PMC7708060
